Organism: Rattus norvegicus
Source: Rat Genome Database disease ontology annotations
Evidence codes: ISO sequence orthology; ISS sequence or structural similarity

Genes annotated directly (1):
- Tnnc1 (troponin C1, slow skeletal and cardiac type): ISO from CTD; ISO from OMIM; ISO from ClinVar PMID:17576681; 1 more

Disease: hypertrophic cardiomyopathy 13
A familial hypertrophic cardiomyopathy that has material basis in heterozygous mutation in the TNNC1 gene on chromosome 3p21.
Identifier: DOID:0110319
Synonyms: cardiomyopathy familial hypertrophic 13; CMH13
Parent terms: is a familial hypertrophic cardiomyopathy
